Effector CD4+ Memory T (Tem) cell:Blood
Homo sapiens, Enrichr library CellMarker Augmented 2021

Set type: marker genes of a cell type
Resource: http://biocc.hrbmu.edu.cn/CellMarker/

Genes (100):
- CEACAM21 (CEA cell adhesion molecule 21)
- NKG7 (natural killer cell granule protein 7)
- SLAMF1 (signaling lymphocytic activation molecule family member 1)
- HCST (hematopoietic cell signal transducer)
- CD2 (CD2 molecule)
- UBASH3A (ubiquitin associated and SH3 domain containing A)
- TAGAP (T cell activation RhoGTPase activating protein)
- ITGAL (integrin subunit alpha L)
- P2RY8 (P2Y receptor family member 8)
- TBC1D10C (TBC1 domain family member 10C)
- CD52 (CD52 molecule)
- CYTIP (cytohesin 1 interacting protein)
- TRAT1 (T cell receptor associated transmembrane adaptor 1)
- CD84 (CD84 molecule)
- JAML (junction adhesion molecule like)
- DOCK8 (dedicator of cytokinesis 8)
- VNN2 (vanin 2)
- CXorf65 (chromosome X open reading frame 65)
- IL10RA (interleukin 10 receptor subunit alpha)
- EVI2B (ecotropic viral integration site 2B)
- SLA (Src like adaptor)
- PTPRC (protein tyrosine phosphatase receptor type C)
- RHOH (ras homolog family member H)
- NCF4 (neutrophil cytosolic factor 4)
- GBP5 (guanylate binding protein 5)
- LCP2 (lymphocyte cytosolic protein 2)
- LSP1 (lymphocyte specific protein 1)
- LAPTM5 (lysosomal protein transmembrane 5)
- LY9 (lymphocyte antigen 9)
- ARHGAP15 (Rho GTPase activating protein 15)
- TBX21 (T-box transcription factor 21)
- ALOX5AP (arachidonate 5-lipoxygenase activating protein)
- SLAMF6 (SLAM family member 6)
- GMFG (glia maturation factor gamma)
- MYO1F (myosin IF)
- NCF1 (neutrophil cytosolic factor 1)
- CYTH4 (cytohesin 4)
- SIT1 (signaling threshold regulating transmembrane adaptor 1)
- SAMSN1 (SAM domain, SH3 domain and nuclear localization signals 1)
- ARHGAP25 (Rho GTPase activating protein 25)
- PSTPIP1 (proline-serine-threonine phosphatase interacting protein 1)
- ITGB7 (integrin subunit beta 7)
- PTPN7 (protein tyrosine phosphatase non-receptor type 7)
- CD3E (CD3 epsilon subunit of T-cell receptor complex)
- TRBC1 (T cell receptor beta constant 1)
- GPR174 (G protein-coupled receptor 174)
- ITGB2 (integrin subunit beta 2)
- MYO1G (myosin IG)
- IL2RG (interleukin 2 receptor subunit gamma)
- IL2RA (interleukin 2 receptor subunit alpha)
- GPR183 (G protein-coupled receptor 183)
- ICOS (inducible T cell costimulator)
- WAS (WASP actin nucleation promoting factor)
- TRAF3IP3 (TRAF3 interacting protein 3)
- GPR65 (G protein-coupled receptor 65)
- TNFSF8 (TNF superfamily member 8)
- IKZF1 (IKAROS family zinc finger 1)
- SP140 (SP140 nuclear body protein)
- GIMAP5 (GTPase, IMAP family member 5)
- CD5 (CD5 molecule)
- LTB (lymphotoxin beta)
- CD53 (CD53 molecule)
- CCR7 (C-C motif chemokine receptor 7)
- TIPE2 (TNF alpha induced protein 8 like 2)
- PYHIN1 (pyrin and HIN domain family member 1)
- CD244 (CD244 molecule)
- C16orf54 (chromosome 16 open reading frame 54)
- CD300A (CD300a molecule)
- NCKAP1L (NCK associated protein 1 like)
- RCSD1 (RCSD domain containing 1)
- SELL (selectin L)
- RASAL3 (RAS protein activator like 3)
- PIK3CG (phosphatidylinositol-4,5-bisphosphate 3-kinase catalytic subunit gamma)
- P2RY10 (P2Y receptor family member 10)
- PIK3R5 (phosphoinositide-3-kinase regulatory subunit 5)
- GPR132 (G protein-coupled receptor 132)
- HCLS1 (hematopoietic cell-specific Lyn substrate 1)
- DPEP2 (dipeptidase 2)
- CD48 (CD48 molecule)
- PTPN22 (protein tyrosine phosphatase non-receptor type 22)
- ARHGAP30 (Rho GTPase activating protein 30)
- CD69 (CD69 molecule)
- ARHGAP9 (Rho GTPase activating protein 9)
- IL16 (interleukin 16)
- PRF1 (perforin 1)
- SNX20 (sorting nexin 20)
- PARVG (parvin gamma)
- ACAP1 (ArfGAP with coiled-coil, ankyrin repeat and PH domains 1)
- S1PR4 (sphingosine-1-phosphate receptor 4)
- PLEK (pleckstrin)
- BIN2 (bridging integrator 2)
- SELPLG (selectin P ligand)
- TRAC (T cell receptor alpha constant)
- IL12RB1 (interleukin 12 receptor subunit beta 1)
- GVINP1 (GTPase, very large interferon inducible pseudogene 1)
- FGR (FGR proto-oncogene, Src family tyrosine kinase)
- CD37 (CD37 molecule)
- SASH3 (SAM and SH3 domain containing 3)
- DOK2 (docking protein 2)
- DOCK2 (dedicator of cytokinesis 2)
